Phenotype: Atrophic muscularis propria
Species: Homo sapiens
Database: Human Phenotype Ontology gene annotations
Description: Partial or complete wasting (loss) of muscularois propria tissue that was once present. The atrophy may involve a marked vacuolar degeneration of myocytes, loss of muscle fibers and some cases a highly characteristic honeycomb fibrosis.
Identifier: HP:0025149
Parent terms: is a Abnormal intestinal smooth muscle morphology

Genes with this phenotype in their diseases (4):
- TYMP (thymidine phosphorylase): Mitochondrial neurogastrointestinal encephalomyopathy (ORPHA:298, very frequent)
- RRM2B (ribonucleotide reductase regulatory TP53 inducible subunit M2B): Mitochondrial neurogastrointestinal encephalomyopathy (ORPHA:298, very frequent)
- LIG3 (DNA ligase 3): Mitochondrial neurogastrointestinal encephalomyopathy (ORPHA:298, very frequent)
- POLG (DNA polymerase gamma, catalytic subunit): Mitochondrial neurogastrointestinal encephalomyopathy (ORPHA:298, very frequent)
